chd-3 (Chromodomain-helicase-DNA-binding protein 3 homolog)
Caenorhabditis elegans, TransmiR v3, ChIP-seq

Level 1: binding at a predicted promoter (4):
cel-mir-239a, cel-mir-248, cel-mir-249, cel-mir-8200
